Disease: cerebral degeneration
Species: Homo sapiens
Database: Rat Genome Database disease ontology annotations
Description: A brain disease that is characterized by loss of structure or function of neurons, including death of neurons and loss of brain tissue.
Identifier: DOID:1443
Synonyms: brain degeneration
Parent terms: is a brain disease
Child terms with annotated genes: Alpers-Huttenlocher syndrome (4); leukodystrophy (117); hydrocephalus (274); neuroaxonal dystrophy (31)
Further genes annotated only to more specific terms: 408
Evidence codes: IAGP association of genotype and phenotype; ISO sequence orthology

Genes annotated directly (5):
- TNFAIP3 (TNF alpha induced protein 3): IAGP from ClinVar PMID:25741868
- IL10 (interleukin 10): ISO PMID:19287312
- NPR2 (natriuretic peptide receptor 2): IAGP from ClinVar
- IL10RA (interleukin 10 receptor subunit alpha): ISO PMID:19287312
- DARS2 (aspartyl-tRNA synthetase 2, mitochondrial): IAGP from ClinVar PMID:17384640
